inorganic ion homeostasis
Schizosaccharomyces pombe, Gene Ontology annotations

Any process involved in the maintenance of an internal steady state of inorganic ions within an organism or cell.

Identifier: GO:0098771
Parent terms: is a chemical homeostasis
Child terms with annotated genes: intracellular iron ion homeostasis (20); intracellular zinc ion homeostasis (11); magnesium ion homeostasis (3); phosphate ion homeostasis (12); copper ion homeostasis (4); manganese ion homeostasis (2); calcium ion homeostasis (20); potassium ion homeostasis (7); sodium ion homeostasis (1)
Aspect: biological process
Evidence codes: IEA electronic annotation

Genes annotated directly: involved in, IEA (4):
- zrg17 (Zn(2+) transporter Zrg17)
- zhf1 (ER zinc importer, CDF family, Zhf1)
- mmt1 (mitochondrial iron ion transporter)
- cis4 (Golgi zinc importer, CDF family, Cis4)

Further genes annotated to more specific terms (74):
- kha1 (potassium ion/proton antiporter Kha1)
- str2 (siderophore-Fe(3+) transporter Str2)
- hal4 (serine/threonine protein kinase Hal4)
- prz1 (calcineurin-responsive transcription factor Prz1)
- shu1 (protein Shu1)
- sco1 (copper chaperone Sco1)
- cao1 (Cu(2+) amine oxidase Cao1)
- loz1 (zf-C2H2 type transcription factor)
- aps1 (diadenosine 5',5'''-p1,p6-hexaphosphate hydrolase Aps1)
- trk1 (plasma membrane potassium ion transmembrane transporter Trk1)
- pmc1 (P2 type calcium transporting P-type ATPase Pmc1)
- zng1 (nucleotide-binding domain-containing protein CobW/HypB/UreG)
- izh3 (hemolysin-III family protein)
- msy2 (MS ion channel protein 2)
- sst1 (calcium permease)
- csk1 (cyclin-dependent kinase-activating kinase Csk1)
- duf8901 (cobalt/nickel-dependent phosphatase)
- sod22 (plasma membrane sodium ion/proton antiporter Sod22)
- rpb1 (DNA-directed RNA polymerase II subunit Rpb1)
- gdt1 (GDT1-like protein)
- cta5 (Ca(2+)/Mn(2+)-transporting P-type ATPase P5 type Cta5)
- vcx1 (CaCA proton/calcium exchanger)
- cta3 (P-type calcium transport ATPase Cta3)
- SPOM_SPBC2G5.01 (Ca(2+) binding protein)
- pho7 (transcription factor Pho1)
- sod1 (superoxide dismutase Sod1)
- SPOM_SPBC27B12.12C (CorA family magnesium ion transporter)
- fio1 (Fe transporter/Cu oxidase Fio1)
- duf89 (cobalt/nickel-dependent phosphatase)
- cta4 (P-type calcium transport ATPase Cta4)
- pdt1 (Nramp family Mn(2+) transporter)
- cuf1 (Cu-sensing transcription factor Cuf1)
- pcl1 (Fe(2+) transporter Pcl1)
- fep1 (Fe-sensing transcription factor Fep1)
- grx4 (CIA machinery monothiol glutaredoxin Grx4)
- mam301 (protein Mam30)
- SPOM_SPAC3A12.06C (sodium/calcium exchanger)
- cfr1 (CHS5-like protein Cfr1)
- bch1 (ChAPs family protein)
- frp2 (ferric-chelate reductase Frp2)
- str3 (siderophore-Fe(3+) transporter Str3)
- trk2 (plasma membrane potassium ion transmembrane transporter Trk2)
- izh2 (hemolysin-III family protein)
- atm1 (ABC family Fe transporter Atm1)
- bxi1 (BAX inhibitor family protein Bxi1)
- oct1 (peptidase Oct1)
- sib2 (ornithine N5 monooxygenase)
- fxn1 (frataxin)
- str1 (siderophore-Fe(3+) transporter Str1)
- gdt2 (GDT1-like protein)
- pmr1 (P-type calcium transport ATPase Pmr1)
- zip2 (zinc transporter)
- msy1 (MS ion channel protein 1)
- ccc2 (Cu(2+) transporting ATPase Ccc2)
- fip1 (Fe permease Fip1)
- SPOM_SPCC1672.11C (P-type ATPase P5 type)
- nhe1 (plasma membrane/prospore membrane sodium ion/proton antiporter Nhe1/Sod2)
- tgp1 (plasma membrane glycerophosphodiester transmembrane transporter)
- zrt1 (high-affinity Zn(2+) transporter Zrt1)
- ssu72 (RNA polymerase II CTD phosphatase Ssu72)
- ppb1 (calcium-dependent serine/threonine protein phosphatase calcineurin catalytic subunit Ppb1)
- cdk9 (P-TEFb-associated cyclin-dependent protein kinase Cdk9)
- fra2 (iron-sensor Fra2)
- isu1 (Fe-sulfur cluster assembly protein Isu1)
- zip3 (ZIP zinc transporter 1)
- mnr2 (vacuolar CorA family magnesium ion transmembrane transporter Mnr2)
- spx2 (SPX/EXS domain-containing protein)
- frp1 (Fe(3+)-chelate reductase Frp1)
- sib1 (ferrichrome synthetase Sib1)
- asp1 (inositol hexakisphosphate kinase/inositol pyrophosphate synthase)
- cnb1 (calcineurin regulatory subunit B)
- ecl3 (protein Ecl3)
- fet4 (iron/zinc ion transporter)
- php4 (CCAAT-binding factor complex repressor Php4)
